Organism: Arabidopsis thaliana
Source: Gene Ontology annotations
Aspect: molecular function
Evidence codes: IPI physical interaction

Genes annotated directly (1):
- AT2G32760 (UV radiation resistance-associated protein): enables, IPI with ATG6 PMID:29184027

GO term: phosphatidylinositol 3-kinase catalytic subunit binding
Binding to the catalytic subunit of a phosphatidylinositol 3-kinase. The catalytic subunit catalyzes the addition of a phosphate group to an inositol lipid at the 3' position of the inositol ring.
Identifier: GO:0036313
Synonyms: PI3K catalytic subunit binding
Parent terms: is a kinase binding; is a phosphatidylinositol 3-kinase binding
